Organism: Mus musculus
Source: Mouse Genome Informatics, Mammalian Phenotype annotations of single-gene genotypes

Genes whose perturbation gives this phenotype (3):
- Hdnr (Hand2 downstream lncRNA): Hdnr<em1Bbr>/Hdnr<em1Bbr> PMID:31784461
- Hoxa5 (homeobox A5): Hoxa5<tm1Rob>/Hoxa5<tm1Rob> PMID:17003488
- Nol3 (nucleolar protein 3 (apoptosis repressor with CARD domain)): Nol3<tm1Rvh>/Nol3<tm1Rvh> PMID:16505176

Further genes annotated to more specific terms (66):
Abca3, Ace2, Adgrf5, Adra2b, Apbb2, Atr, Bmal1, Ccdc33, Ccn2, Cela1, Cldn18, Csrp3, Dedd, Dhcr7, Dlg1, Dusp14, Esr1, Fbxw5, Fen1, Fgf9, Gli2, Gli3, Gpc3, Gpi1, Grb10,
Hey2, Hpcal4, Hspb8, Ids, Kcnd1, Kcnq1ot1, Klf3, Ldha, Lox, Mapk6, Mtg1, Myzap, Ncoa1, Nek6, Nfe2l2, Nfib, Nkx2-1, Npc1, Npc2, Nr3c1, Padi6, Pik3cb, Por, Ppargc1a, Ptger4,
Rap1gds1, Scn5a, Scnn1g, Siglec1, Snord50a, Snord50b, Snx5, Spin4, Spp1, Stk40, Tbc1d25, Thbd, Thoc2, Tlr2, Twist2, Zfp521

Phenotype: abnormal lung weight
anomaly in the average weight of the lung
Identifier: MP:0005629
Parent terms: is a abnormal lung size
Child terms with annotated genes: increased lung weight (39); decreased lung weight (23); abnormal wet-to-dry lung weight ratio (4)
